Organism: Saccharomyces cerevisiae S288C
Source: Alliance of Genome Resources disease annotations
Evidence codes: IEA electronic annotation

Associated genes (1):
- NHX1 (bifunctional K:H/Na:H antiporter NHX1): implicated via orthology, IEA based on SLC9A6 (Hsa)

Disease: X-linked female-restricted neurodegenerative disorder with Parkinsonism and cognitive impairment
A Parkinsonism that occurs in females characterized by progressive parkinsonism movement abnormalities associated with variable cognitive impairment and/or psychiatric abnormalities that has material basis in heterozygous mutation in the SLC9A6 gene on chromosome Xq26.
Identifier: DOID:0070827
Synonyms: NDPACX; neurodegenerative disorder, X-linked, female-restricted, with parkinsonism and cognitive impairment
Parent terms: is a X-linked dominant disease; is a Parkinsonism; is a neurodegenerative disease; is a cognitive disorder
